FMN binding
Bos taurus, Gene Ontology annotations

Binding to flavin mono nucleotide. Flavin mono nucleotide (FMN) is the coenzyme or the prosthetic group of various flavoprotein oxidoreductase enzymes.

Identifier: GO:0010181
Synonyms: flavin mononucleotide binding
Parent terms: is a ribonucleotide binding; is a anion binding
Aspect: molecular function
Evidence codes: IBA biological aspect of ancestor; IEA electronic annotation

Genes annotated directly (1):
- PPCDC (phosphopantothenoylcysteine decarboxylase): enables, IBA; IEA

Genes annotated directly: enables, IEA; IBA (5):
MTRR, NDOR1, NOS2, NOS3, POR

Genes annotated directly: enables, IEA (8):
- PNPO (pyridoxamine 5'-phosphate oxidase)
- NOS1 (nitric oxide synthase 1)
- NDUFV1 (NADH:ubiquinone oxidoreductase core subunit V1)
- HAO2 (hydroxyacid oxidase 2)
- TYW1 (tRNA-yW synthesizing protein 1 homolog (S. cerevisiae))
- HAO1 (hydroxyacid oxidase 1)
- DUS2 (dihydrouridine synthase 2)
- IYD (iodotyrosine deiodinase)
